# Runx1 (runt related transcription factor 1) (part 3 of 5)

Organism: Mus musculus
Source: TFLink, small- and large-scale evidence

Targets, continued:
Ift172, Ift20, Ift22, Ift25, Ift27, Ift38, Ift43, Ift46, Ift52, Ift54, Ift56, Ift57, Ift70a1, Ift70a2, Ift70b, Ift74, Ift80, Ift81, Ift88, Iftap, Igbp1, Igdcc3, Igdcc4, Igf1, Igf1r,
Igf2, Igf2bp1, Igf2bp2, Igf2bp3, Igf2r, Igfals, Igfbp2, Igfbp3, Igfbp4, Igfbp7, Igfbpl1, Igfl3, Igflr1, Igfn1, Igha, Ighd, Ighg1, Ighg2b, Ighg2c, Ighg3, Ighj1, Ighj2, Ighj3, Ighmbp2, Ighv1-13,
Ighv1-23, Ighv1-34, Ighv1-47, Ighv1-5, Ighv1-55, Ighv1-56, Ighv1-61, Ighv1-64, Ighv1-66, Ighv1-67, Ighv1-69, Ighv1-71, Ighv1-74, Ighv1-77, Ighv1-85, Ighv10-1, Ighv10-3, Ighv12-3, Ighv14-2, Ighv14-4, Ighv15-2, Ighv2-3, Ighv2-6, Ighv2-9, Ighv3-3,
Ighv3-4, Ighv5-2, Ighv7-1, Ighv7-4, Ighv8-12, Ighv8-4, Ighv8-5, Ighv8-6, Ighv8-8, Ighv9-2, Ighv9-3, Igkc, Igkj3, Igkj4, Igkj5, Igkv1-117, Igkv1-131, Igkv10-96, Igkv14-111, Igkv15-103, Igkv17-121, Igkv2-112, Igkv4-58, Igkv4-59, Igkv4-61,
Igkv4-70, Igkv4-90, Igkv5-39, Igkv5-48, Igkv6-13, Igkv8-18, Igkv8-19, Igkv8-27, Igll1, Iglon5, Igsf10, Igsf11, Igsf21, Igsf3, Igsf5, Igsf6, Igsf8, Igsf9, Igsf9b, Igtp, Ihh, Iigp1, Iigp1c, Ik, Ikbip,
Ikbkb, Ikbke, Ikbkg, Ikzf2, Ikzf3, Ikzf4, Ikzf5, Il10, Il10ra, Il10rb, Il11, Il11ra1, Il12a, Il12b, Il12rb1, Il12rb2, Il13, Il13ra1, Il13ra2, Il15, Il15ra, Il16, Il17a, Il17b, Il17c,
Il17d, Il17f, Il17ra, Il17rb, Il17rc, Il17rd, Il17re, Il18bp, Il18r1, Il18rap, Il19, Il1b, Il1r1, Il1r2, Il1rap, Il1rapl2, Il1rl1, Il1rl2, Il1rn, Il2, Il20ra, Il20rb, Il21, Il21r, Il22,
Il22b, Il22ra1, Il22ra2, Il23a, Il23r, Il24, Il25, Il27, Il27ra, Il2ra, Il2rb, Il2rg, Il3, Il31, Il33, Il34, Il36a, Il3ra, Il4, Il4i1, Il4ra, Il5, Il5ra, Il6, Il6ra,
Il6st, Il7, Il7r, Il9, Il9r, Ildr1, Ildr2, Ilf2, Ilf3, Ilk, Ilkap, Ilrun, Immp1l, Immp2l, Immt, Imp3, Imp4, Impa1, Impa2, Impact, Impdh1, Impdh2, Ina, Inafm1, Inafm2,
Inava, Inca1, Incenp, Inf2, Ing1, Ing2, Ing3, Ing4, Ing5, Inha, Inhba, Inhbb, Inhbe, Inhca, Inip, Inka1, Inka2, Inmt, Ino80, Ino80b, Ino80c, Ino80d, Ino80e, Inpp1, Inpp4a,
Inpp4b, Inpp5a, Inpp5b, Inpp5d, Inpp5e, Inpp5f, Inpp5j, Inpp5k, Inppl1, Ins2, Insc, Insig1, Insig2, Insl3, Insl5, Insl6, Insm1, Insr, Insrr, Insyn1, Insyn2b, Ints1, Ints10, Ints11, Ints12,
Ints13, Ints14, Ints2, Ints3, Ints4, Ints5, Ints6, Ints6l, Ints7, Ints8, Ints9, Intu, Invs, Ip6k1, Ip6k2, Ipcef1, Ipmk, Ipo11, Ipo13, Ipo4, Ipo5, Ipo7, Ipo8, Ipo9, Ipp,
Ippk, Iqank1, Iqcb1, Iqcc, Iqce, Iqcf1, Iqcf4, Iqcf6, Iqcg, Iqch, Iqck, Iqgap1, Iqgap2, Iqgap3, Iqsec1, Iqsec2, Iqsec3, Iqub, Irag1, Irag2, Irak1, Irak1bp1, Irak2, Irak3, Irak4,
Ireb2, Irf1, Irf2, Irf2bp1, Irf2bp2, Irf2bpl, Irf3, Irf4, Irf5, Irf6, Irf7, Irf8, Irf9, Irgm1, Irgm2, Irgq, Irs1, Irs2, Irs3, Irs4, Irx1, Irx2, Irx3, Irx4, Irx5,
Irx6, Isca1, Isca2, Iscu, Isg15, Isg20, Isg20l2, Isl1, Isl2, Islr, Islr2, Ism1, Ism2, Isoc1, Isoc2a, Isoc2b, Ist1, Isy1, Isyna1, Itch, Itfg1, Itfg2, Itga1, Itga10, Itga11,
Itga2, Itga2b, Itga3, Itga4, Itga5, Itga6, Itga7, Itga8, Itga9, Itgad, Itgae, Itgal, Itgam, Itgav, Itgax, Itgb1, Itgb1bp1, Itgb1bp2, Itgb2, Itgb2l, Itgb3, Itgb3bp, Itgb4, Itgb5, Itgb6,
Itgb7, Itgb8, Itgbl1, Itih1, Itih2, Itih3, Itih4, Itih5, Itk, Itln1, Itm2a, Itm2b, Itm2c, Itpa, Itpk1, Itpka, Itpkb, Itpkc, Itpr1, Itpr2, Itpr3, Itprid1, Itprid2, Itprip, Itpripl1,
Itpripl2, Itsn1, Itsn2, Ivd, Ivl, Ivns1abp, Iws1, Izumo1, Izumo1r, Izumo2, Izumo4, Jade1, Jade2, Jade3, Jag1, Jag2, Jagn1, Jak1, Jak2, Jak3, Jakmip1, Jakmip2, Jakmip3, Jam2, Jam3,
Jaml, Jarid2, Jazf1, Jcad, Jchain, Jdp2, Jhy, Jkamp, Jkampl, Jmjd1c, Jmjd4, Jmjd6, Jmjd7, Jmjd8, Jmy, Josd1, Josd2, Jph1, Jph2, Jph3, Jph4, Jpt1, Jpt2, Jrk, Jrkl,
Jsrp1, Jtb, Jun, Junb, Jund, Jup, Kalrn, Kank1, Kank2, Kank3, Kank4, Kansl1, Kansl1l, Kansl2, Kansl3, Kantr, Kars1, Kat14, Kat2a, Kat2b, Kat5, Kat6a, Kat6b, Kat7, Kat8,
Katna1, Katnal1, Katnal2, Katnb1, Katnbl1, Katnip, Kazald1, Kazn, Kbtbd11, Kbtbd12, Kbtbd13, Kbtbd2, Kbtbd3, Kbtbd4, Kbtbd6, Kbtbd7, Kbtbd8, Kcmf1, Kcna1, Kcna2, Kcna3, Kcna4, Kcna5, Kcna6, Kcna7,
Kcnab1, Kcnab2, Kcnab3, Kcnb1, Kcnb2, Kcnc1, Kcnc2, Kcnc3, Kcnc4, Kcnd1, Kcnd2, Kcnd3, Kcne1, Kcne2, Kcne3, Kcne4, Kcne5, Kcnf1, Kcng1, Kcng2, Kcng3, Kcng4, Kcnh1, Kcnh2, Kcnh3,
Kcnh4, Kcnh5, Kcnh6, Kcnh7, Kcnh8, Kcnip1, Kcnip2, Kcnip3, Kcnip4, Kcnj10, Kcnj11, Kcnj12, Kcnj14, Kcnj2, Kcnj3, Kcnj4, Kcnj5, Kcnj6, Kcnj8, Kcnj9, Kcnk10, Kcnk12, Kcnk13, Kcnk15, Kcnk16,
Kcnk18, Kcnk2, Kcnk3, Kcnk5, Kcnk6, Kcnk7, Kcnk9, Kcnma1, Kcnmb4, Kcnn1, Kcnn2, Kcnn3, Kcnn4, Kcnq1, Kcnq2, Kcnq3, Kcnq4, Kcnq5, Kcns1, Kcns2, Kcns3, Kcnt1, Kcnt2, Kcnu1, Kcp,
Kctd1, Kctd10, Kctd11, Kctd12, Kctd12b, Kctd13, Kctd14, Kctd15, Kctd17, Kctd18, Kctd19, Kctd2, Kctd20, Kctd21, Kctd3, Kctd4, Kctd5, Kctd6, Kctd7, Kctd8, Kctd9, Kdelr1, Kdelr2, Kdelr3, Kdf1,
Kdg4, Kdm1a, Kdm1b, Kdm2b, Kdm3a, Kdm3b, Kdm4a, Kdm4b, Kdm4c, Kdm4d, Kdm5a, Kdm5b, Kdm5c, Kdm5d, Kdm6a, Kdm6b, Kdm7a, Kdm8, Kdr, Kdsr, Keap1, Kel, Khdc1a, Khdc1c, Khdc4,
Khdrbs1, Khdrbs2, Khdrbs3, Khk, Khnyn, Khsrp, Kiaa0100, Kiaa0895, Kiaa1522, Kidins220, Kif11, Kif12, Kif13a, Kif13b, Kif14, Kif15, Kif16b, Kif17, Kif18a, Kif18b, Kif19a, Kif19b, Kif1a, Kif1b, Kif1c,
Kif20a, Kif20b, Kif21a, Kif21b, Kif22, Kif23, Kif24, Kif26a, Kif26b, Kif28, Kif2a, Kif2c, Kif3a, Kif3b, Kif3c, Kif4, Kif5b, Kif5c, Kif6, Kif7, Kif9, Kifap3, Kifbp, Kifc1, Kifc2,
Kifc3, Kifc5b, Kin, Kirrel1, Kirrel2, Kirrel3, Kiss1, Kiss1r, Kit, Kitl, Kiz, Kl, Klc1, Klc2, Klc3, Klc4, Klf10, Klf11, Klf13, Klf14, Klf15, Klf16, Klf2, Klf3, Klf4,
Klf5, Klf7, Klf8, Klf9, Klhdc1, Klhdc10, Klhdc2, Klhdc3, Klhdc4, Klhdc7b, Klhdc8a, Klhdc8b, Klhdc9, Klhl1, Klhl10, Klhl11, Klhl12, Klhl13, Klhl14, Klhl15, Klhl17, Klhl18, Klhl2, Klhl20, Klhl21,
Klhl22, Klhl23, Klhl24, Klhl25, Klhl26, Klhl28, Klhl29, Klhl3, Klhl30, Klhl31, Klhl32, Klhl33, Klhl34, Klhl35, Klhl36, Klhl38, Klhl4, Klhl40, Klhl41, Klhl42, Klhl5, Klhl6, Klhl7, Klhl8, Klhl9,
Klk11, Klk12, Klk1b11, Klk1b16, Klk1b22, Klk4, Klk5, Klk8, Klkb1, Klra1, Klra17, Klra5, Klra9, Klrb1a, Klrb1b, Klrb1c, Klrb1f, Klrc1, Klrd1, Klrg2, Klrh1, Klri2, Klrk1, Kmo, Kmt2a,
Kmt2b, Kmt2d, Kmt2e, Kmt5a, Kmt5b, Kmt5c, Kncn, Kndc1, Kng1, Knl1, Knop1, Knstrn, Kntc1, Kpna1, Kpna2, Kpna3, Kpna4, Kpna6, Kpna7, Kpnb1, Kptn, Krabd3, Kras, Krcc1, Kremen1,
Kremen2, Kri1, Krit1, Krr1, Krt1, Krt13, Krt14, Krt15, Krt17, Krt18, Krt2, Krt222, Krt23, Krt24, Krt26, Krt27, Krt28, Krt31, Krt34, Krt39, Krt42, Krt7, Krt72, Krt75, Krt78,
Krt79, Krt8, Krt80, Krt83, Krt84, Krt86, Krt87, Krtap1-5, Krtap10-25, Krtap10-27, Krtap10-31, Krtap10-34, Krtap12-21, Krtap13-21, Krtap13-23, Krtap15-1, Krtap19-3, Krtap19-9b, Krtap2-20, Krtap2-22, Krtap21-1, Krtap22-2, Krtap3-1, Krtap31-1, Krtap4-25,
Krtap4-8, Krtap5-1, Krtap5-21, Krtap5-3, Krtap5-4, Krtap5-5, Krtap6-3, Krtap6-5, Krtap8-1, Krtap9-3, Krtap9-5, Krtcap2, Krtcap3, Krtdap, Ksr1, Ksr2, Kti12, Ktn1, Kxd1, Ky, Kyat1, Kyat3, Kynu, L1cam, L1td1,
L2hgdh, L3hypdh, L3mbtl1, L3mbtl2, L3mbtl3, L3mbtl4, Lacc1, Lactb, Lactb2, Lactbl1, Lad1, Lag3, Lage3, Lair1, Lama1, Lama2, Lama3, Lama4, Lama5, Lamb1, Lamb2, Lamb3, Lamc1, Lamc2, Lamc3,
Lamp1, Lamp2, Lamp5, Lamtor1, Lamtor2, Lamtor3, Lamtor4, Lamtor5, Lancl1, Lancl2, Lancl3, Lap3, Laptm4a, Laptm4b, Laptm5, Large1, Large2, Larp1, Larp1b, Larp4, Larp4b, Larp6, Larp7, Lars1, Lars2,
Las1l, Lasp1, Lat, Lat2, Lats1, Lats2, Lax1, Layn, Lbh, Lbhd1, Lbhd2, Lbp, Lbr, Lbx1, Lbx2, Lca5, Lca5l, Lcat, Lce1c, Lce1e, Lce1m, Lck, Lclat1, Lcmt1, Lcmt2,
Lcn10, Lcn2, Lcn3, Lcn5, Lcn6, Lcn8, Lcn9, Lcor, Lcorl, Lcp1, Lcp2, Lct, Lctl, Ldaf1, Ldah, Ldb1, Ldb3, Ldha, Ldhal6b, Ldhb, Ldhd, Ldlr, Ldlrad1, Ldlrad2, Ldlrad3,
Ldlrad4, Ldlrap1, Ldoc1, Leap2, Lect2, Lef1, Lefty1, Lefty2, Lekr1, Lemd1, Lemd2, Lemd3, Leng1, Leng8, Leng9, Leo1, Lep, Lepr, Leprot, Leprotl1, Letm1, Letm2, Letmd1, Lfng, Lgals1,
Lgals12, Lgals2, Lgals3, Lgals3bp, Lgals4, Lgals7, Lgals8, Lgals9, Lgalsl, Lgi1, Lgi2, Lgi3, Lgi4, Lgmn, Lgr4, Lgr5, Lgr6, Lhb, Lhcgr, Lhfpl1, Lhfpl2, Lhfpl3, Lhfpl4, Lhfpl5, Lhfpl6,
Lhfpl7, Lhpp, Lhx1, Lhx2, Lhx3, Lhx4, Lhx5, Lhx6, Lhx8, Lhx9, Lias, Liat1, Lif, Lifr, Lig1, Lig3, Lig4, Lilra6, Lilrb4a, Lilrb4b, Lima1, Limch1, Limd1, Limd2, Lime1,
Limk1, Limk2, Lims1, Lims2, Lin28a, Lin37, Lin52, Lin54, Lin7a, Lin7b, Lin7c, Lin9, Lingo1, Lingo2, Lingo3, Lingo4, Lins1, Lipa, Lipe, Lipg, Liph, Lipn, Lipt1, Lipt2, Litaf,
Litafd, Lix1, Lix1l, Lkaaear1, Llgl1, Llgl2, Llph, Lman1, Lman1l, Lman2, Lman2l, Lmbr1, Lmbr1l, Lmbrd1, Lmbrd2, Lmcd1, Lmf1, Lmf2, Lmln, Lmna, Lmnb1, Lmnb2, Lmntd1, Lmntd2, Lmo1,
Lmo2, Lmo3, Lmo4, Lmo7, Lmod1, Lmod2, Lmod3, Lmtk2, Lmtk3, Lmx1a, Lnpep, Lnpk, Lnx1, Lnx2, Lonp1, Lonp2, Lonrf1, Lonrf2, Lonrf3, Lox, Loxhd1, Loxl1, Loxl3, Loxl4, Lpar1,
Lpar2, Lpar3, Lpar5, Lpar6, Lpcat1, Lpcat2, Lpcat3, Lpcat4, Lpgat1, Lpin1, Lpin2, Lpin3, Lpl, Lpo, Lpp, Lpxn, Lrat, Lratd1, Lratd2, Lrba, Lrch1, Lrch2, Lrch3, Lrch4, Lrcol1,
Lrfn1, Lrfn2, Lrfn3, Lrfn4, Lrfn5, Lrg1, Lrguk, Lrif1, Lrig1, Lrig2, Lrig3, Lrit2, Lrit3, Lrmda, Lrp1, Lrp10, Lrp11, Lrp12, Lrp1b, Lrp2, Lrp2bp, Lrp3, Lrp4, Lrp5, Lrp6,
Lrp8, Lrpap1, Lrpprc, Lrr1, Lrrc1, Lrrc10, Lrrc10b, Lrrc14, Lrrc14b, Lrrc15, Lrrc17, Lrrc18, Lrrc2, Lrrc20, Lrrc23, Lrrc24, Lrrc25, Lrrc26, Lrrc27, Lrrc28, Lrrc3, Lrrc32, Lrrc34, Lrrc36, Lrrc37a,
Lrrc39, Lrrc3c, Lrrc4, Lrrc40, Lrrc41, Lrrc42, Lrrc43, Lrrc45, Lrrc46, Lrrc47, Lrrc49, Lrrc4b, Lrrc4c, Lrrc51, Lrrc56, Lrrc57, Lrrc58, Lrrc59, Lrrc61, Lrrc63, Lrrc66, Lrrc7, Lrrc71, Lrrc72, Lrrc73,
Lrrc74a, Lrrc74b, Lrrc75a, Lrrc75b, Lrrc78, Lrrc8a, Lrrc8b, Lrrc8c, Lrrc8d, Lrrc8e, Lrrc9, Lrrcc1, Lrrd1, Lrrfip1, Lrrfip2, Lrriq1, Lrriq3, Lrriq4, Lrrk1, Lrrk2, Lrrn1, Lrrn2, Lrrn3, Lrrn4, Lrrn4cl,
Lrrtm1, Lrrtm2, Lrrtm3, Lrsam1, Lrtm1, Lrtm2, Lrwd1, Lsamp, Lsg1, Lsm1, Lsm10, Lsm11, Lsm12, Lsm14a, Lsm14b, Lsm2, Lsm3, Lsm4, Lsm5, Lsm6, Lsm7, Lsm8, Lsmem1, Lsp1, Lsr,
Lss, Lst1, Lta, Lta4h, Ltb, Ltb4r1, Ltb4r2, Ltbp1, Ltbp2, Ltbp4, Ltbr, Ltc4s, Ltf, Ltk, Ltn1, LTO1, Ltv1, Luc7l, Luc7l2, Luc7l3, Lurap1, Luzp1, Luzp2, Lxn, Ly6a,
Ly6c2, Ly6d, Ly6e, Ly6g, Ly6g5b, Ly6g5c, Ly6g6c, Ly6g6d, Ly6g6f, Ly6h, Ly6k, Ly6m, Ly75, Ly9, Ly96, Lyar, Lyg1, Lyl1, Lyn, Lynx1, Lypd1, Lypd2, Lypd3, Lypd4, Lypd6,
Lypd6b, Lypd8l, Lypd9, Lypla1, Lypla2, Lyplal1, Lyrm1, Lyrm2, Lyrm4, Lyrm7, Lyrm9, Lyset, Lysmd1, Lysmd2, Lysmd3, Lysmd4, Lyst, Lyve1, Lyz2, Lyzl1, Lyzl4, Lyzl6, Lzic, Lztfl1, Lztr1,
Lzts1, Lzts2, Lzts3, M1ap, M6pr, Mab21l1, Mab21l2, Mab21l3, Mab21l4, Macf1, Macir, Maco1, Macrod1, Macrod2, Macroh2a1, Macroh2a2, Mad1l1, Mad2l1, Mad2l1bp, Mad2l2, Madcam1, Madd, Maea, Mael, Maf,
Maf1, Mafa, Mafb, Maff, Mafg, Mafk, Mag, Magea2, Mageb3, Maged1, Maged2, Magee1, Magee2, Mageh1, Magel2, Magi1, Magi2, Magi3, Magix, Magoh, Magohb, Magt1, Maip1, Mak, Mak16,
Mal, Mal2, Mall, Malsu1, Malt1, Mamdc2, Mamdc4, Maml1, Maml2, Maml3, Mamld1, Mamstr, Man1a, Man1a2, Man1b1, Man1c1, Man2a1, Man2a2, Man2b1, Man2b2, Man2c1, Manba, Manbal, Manea, Maneal,
Manf, Mansc1, Mansc4, Maoa, Maob, Map10, Map1a, Map1b, Map1lc3a, Map1lc3b, Map1s, Map2, Map2k1, Map2k2, Map2k3, Map2k4, Map2k5, Map2k6, Map2k7, Map3k1, Map3k10, Map3k11, Map3k12, Map3k13, Map3k14,
Map3k15, Map3k2, Map3k20, Map3k21, Map3k3, Map3k4, Map3k5, Map3k6, Map3k7, Map3k7cl, Map3k8, Map3k9, Map4, Map4k1, Map4k2, Map4k3, Map4k4, Map4k5, Map6, Map6d1, Map7, Map7d1, Map7d2, Map7d3, Map9,
Mapda, Mapk1, Mapk10, Mapk11, Mapk12, Mapk13, Mapk14, Mapk15, Mapk1ip1, Mapk1ip1l, Mapk3, Mapk4, Mapk6, Mapk7, Mapk8, Mapk8ip1, Mapk8ip2, Mapk8ip3, Mapk9, Mapkap1, Mapkapk2, Mapkapk3, Mapkapk5, Mapkbp1, Mapre1,
Mapre2, Mapre3, Mapt, Marchf1, Marchf10, Marchf11, Marchf2, Marchf3, Marchf4, Marchf5, Marchf6, Marchf7, Marchf8, Marchf9, Marcks, Marcksl1, Marco, Marf1, Mark1, Mark2, Mark3, Mark4, Mars1, Mars2, Marveld1,
Marveld2, Marveld3, Mas1, Maskbp3, Masp1, Masp2, Mast1, Mast2, Mast3, Mast4, Mastl, Mat2a, Mat2b, Matcap1, Matk, Matn1, Matn2, Matn3, Matn4, Matr3, Mau2, Mavs, Max, Mb21d2, Mbd2,
Mbd3, Mbd4, Mbd5, Mbd6, Mbip, Mbl2, Mblac1, Mblac2, Mbnl1, Mbnl2, Mbnl3, Mboat1, Mboat2, Mboat4, Mboat7, Mbp, Mbtd1, Mbtps1, Mbtps2, Mc1r, Mc2r, Mc4r, Mc5r, Mcam, Mcat,
Mcc, Mccc1, Mccc2, Mcee, Mcf2l, Mcfd2, Mcidas, Mcl1, Mcm10, Mcm2, Mcm3, Mcm3ap, Mcm4, Mcm6, Mcm7, Mcm8, Mcm9, Mcmbp, Mcmdc2, Mcoln1, Mcoln2, Mcoln3, Mcph1, Mcpt1, Mcpt2,
Mcpt8, Mcpt9, Mcrip1, Mcrip2, Mcrs1, Mctp1, Mctp2, Mcts1, Mcts2, Mcu, Mcub, Mcur1, Mdc1, Mdfi, Mdfic, Mdga1, Mdga2, Mdh1, Mdh1b, Mdh2, Mdk, Mdm2, Mdm4, Mdn1, Mdp1,
Me1, Me2, Me3, Mea1, Meaf6, Meak7, Mecom, Mecp2, Mecr, Med1, Med10, Med11, Med12, Med12l, Med13, Med13l, Med14, Med15, Med16, Med17, Med18, Med19, Med20, Med21, Med22,
Med24, Med25, Med26, Med27, Med28, Med29, Med30, Med31, Med4, Med6, Med7, Med8, Med9, Medag, Mef2a, Mef2b, Mef2c, Mef2d, Megf10, Megf11, Megf6, Megf8, Megf9, Mei1, Mei4,
Meig1, Meikin, Meiob, Meioc, Meiosin, Meis1, Meis2, Meis3, Melk, Meltf, Memo1, Men1, Meox1, Meox2, Mep1a, Mepce, Mertk, Mesd, Mesp2, Mest, Met, Metap1, Metap1d, Metap2, Metrn,
Metrnl, Mettl1, Mettl13, Mettl14, Mettl15, Mettl16, Mettl17, Mettl18, Mettl2, Mettl21a, Mettl21c, Mettl21e, Mettl22, Mettl23, Mettl24, Mettl25, Mettl25b, Mettl26, Mettl27, Mettl28, Mettl3, Mettl4, Mettl5, Mettl6, Mettl8,
Mettl9, Mex3a, Mex3b, Mex3c, Mex3d, Mfap1a, Mfap1b, Mfap2, Mfap3, Mfap3l, Mfap4, Mfap5, Mff, Mfge8, Mfhas1, Mfn1, Mfn2, Mfng, Mfrp, Mfsd1, Mfsd11, Mfsd12, Mfsd2a, Mfsd2b, Mfsd6,
Mfsd6l, Mfsd8, Mga, Mgarp, Mgat1, Mgat2, Mgat3, Mgat4a, Mgat4b, Mgat4d, Mgat4e, Mgat4f, Mgat5, Mgat5b, Mgl2, Mgll, Mgme1, Mgmt, Mgp, Mgrn1, Mgst1, Mgst2, Mgst3, Mia2, Mia3,
Mib1, Mib2, Mical1, Mical2, Mical3, Micall1, Micall2, Micos10, Micos13, Micu1, Micu2, Micu3, Mid1, Mid1ip1, Mid2, Mideas, Midn, Mief1, Mief2, Mien1, Mier1, Mier2, Mier3, Mif, Mif4gd,
Miga1, Miga2, Miip, Milr1, Mims1, Mims2, Minar1, Mindy1, Mindy2, Mindy3, Mindy4, Mink1, Minpp1, Mios, Miox, Mipep, Mipol1, Mis12, Mis18a, Mis18bp1, Misfa, Misp, Misp3, Mitd1, Mitf,
Mix23, Mixl1, Mki67, Mkks, Mkln1, Mknk1, Mknk2, Mkrn1, Mkrn2, Mkrn2os, Mkrn3, Mks1, Mkx, Mlec, Mlf1, Mlf2, Mlh1, Mlh3, Mlip, Mlkl, Mllt1, Mllt10, Mllt11, Mllt3, Mllt6,
Mlph, Mlst8, Mlx, Mlxip, Mlxipl, Mlycd, Mmaa, Mmab, Mmachc, Mmadhc, Mmd, Mmd2, Mme, Mmel1, Mmgt1, Mmgt2, Mmp11, Mmp12, Mmp13, Mmp14, Mmp15, Mmp16, Mmp17, Mmp19, Mmp2,
Mmp21, Mmp23, Mmp24, Mmp25, Mmp27, Mmp28, Mmp7, Mmp8, Mmp9, Mmrn2, Mms19, Mms22l, Mmut, Mn1, Mnat1, Mnd1, Mndal, Mnmip1, Mns1, Mnt, Mnx1, Moap1, Mob1a, Mob1b, Mob2,
Mob3a, Mob3b, Mob3c, Mob4, Mocos, Mocs1, Mocs2, Mocs3, Mogat1, Mogat2, Mogs, Mok, Mon1a, Mon1b, Mon2, Morc1, Morc2a, Morc2b, Morc3, Morc4, Morf4l1, Morf4l2, Morn1, Morn2, Morn3,
Morn4, Morn5, Mosmo, Mospd1, Mospd2, Mospd3, Mov10, Mov10l1, Moxd1, Moxd2, Mpc1, Mpc2, Mpdu1, Mpdz, Mpg, Mphosph10, Mphosph6, Mphosph8, Mphosph9, Mpi, Mpig6b, Mpl, Mplkip, Mpnd, Mpo,
Mpp1, Mpp2, Mpp3, Mpp4, Mpp7, Mppe1, Mpped1, Mpped2, Mprip, Mpst, Mpv17, Mpv17l, Mpv17l2, Mpz, Mpzl1, Mpzl2, Mpzl3, Mr1, Mrap2, Mras, Mrc1, Mrc2, Mre11a, Mreg, Mrfap1,
Mrgbp, Mrgpra6, Mrgpra9, Mrgpre, Mrgprf, Mrgprx2, Mri1, Mrln, Mrm1, Mrm2, Mrm3, Mrnip, Mro, Mroh1, Mroh2a, Mroh3, Mroh5, Mroh6, Mroh7, Mroh8, Mroh9, Mrpl1, Mrpl10, Mrpl11, Mrpl12,
Mrpl13, Mrpl14, Mrpl15, Mrpl16, Mrpl17, Mrpl18, Mrpl19, Mrpl2, Mrpl20, Mrpl21, Mrpl22, Mrpl23, Mrpl24, Mrpl27, Mrpl28, Mrpl3, Mrpl30, Mrpl32, Mrpl33, Mrpl34, Mrpl35, Mrpl36, Mrpl37, Mrpl38, Mrpl39,
Mrpl4, Mrpl40, Mrpl41, Mrpl42, Mrpl43, Mrpl44, Mrpl45, Mrpl46, Mrpl47, Mrpl48, Mrpl49, Mrpl50, Mrpl51, Mrpl52, Mrpl53, Mrpl54, Mrpl55, Mrpl57, Mrpl58, Mrpl9, Mrps10, Mrps11, Mrps12, Mrps14, Mrps15,
Mrps16, Mrps17, Mrps18a, Mrps18b, Mrps18c, Mrps2, Mrps21, Mrps22, Mrps23, Mrps24, Mrps25, Mrps26, Mrps27, Mrps28, Mrps30, Mrps31, Mrps33, Mrps34, Mrps35, Mrps5, Mrps6, Mrps7, Mrps9, Mrrf, Mrs2,
Mrtfa, Mrtfb, Mrto4, Ms4a1, Ms4a13, Ms4a19, Ms4a2, Ms4a20, Ms4a4a, Ms4a4b, Ms4a4c, Ms4a4d, Ms4a5, Ms4a6b, Ms4a6c, Ms4a6d, Ms4a7, Ms4a8a, Msantd1, Msantd2, Msantd3, Msantd4, Msc, Msgn1, Msh2,
Msh3, Msh4, Msh5, Msh6, Msi1, Msi2, Msl1, Msl2, Msl3, Msl3l2, Msln, Msmo1, Msn, Msrb1, Msrb2, Msrb3, Mst1, Mst1r, Msto1, Msx1, Msx3, Mt-Cyb, Mt1, Mt2, Mt3,
Mt4, Mta1, Mta2, Mta3, Mtap, Mtarc1, Mtarc2, Mtbp, Mtch1, Mtch2, Mtcl1, Mtcl2, Mtcl3, Mtco1, Mtcp1, Mtdh, Mterf1a, Mterf1b, Mterf2, Mterf3, Mterf4, Mtf1, Mtf2, Mtfmt, Mtfp1,
Mtfr1, Mtfr1l, Mtfr2, Mtg1, Mtg2, Mthfd1, Mthfd1l, Mthfd2, Mthfd2l, Mthfr, Mthfs, Mthfsd, Mthfsl, Mtif2, Mtif3, Mtln, Mtm1, Mtmr1, Mtmr10, Mtmr11, Mtmr12, Mtmr14, Mtmr2, Mtmr3, Mtmr4,
Mtmr6, Mtmr7, Mtmr9, Mtnap1, Mtnd1, Mtnd2, Mtnd3, Mtnd4, Mtnd4l, Mtnd5, Mtnd6, Mtnr1a, Mtnr1b, Mto1, Mtor, Mtpap, Mtpn, Mtr, Mtres1, Mtrex, Mtrf1, Mtrf1l, Mtrnr2l7, Mtrr, Mtss1,
Mtss2, Mttp, Mturn, Mtus1, Mtus2, Mtx1, Mtx2, Mtx3, Muc1, Muc13, Muc15, Muc17, Muc19, Muc2, Muc20, Muc21, Muc4, Muc5ac, Muc6, Mul1, Mup3, Mup5, Mus81, Mustn1, Mutyh,
Mvb12a, Mvb12b, Mvd, Mvk, Mvp, Mx1, Mx2, Mxd1, Mxd3, Mxd4, Mxi1, Mxra7, Mxra8, Myadm, Myadml2, Myb, Mybbp1a, Mybl2, Mybpc1, Mybpc2, Mybpc3, Mybph, Myc, Mycbp, Mycbp2,
Mycbpap, Mycl, Mycn, Myct1, Myd88, Mydgf, Myef2, Myg1, Myh1, Myh10, Myh11, Myh14, Myh3, Myh7, Myh7b, Myh9, Myl1, Myl10, Myl12a, Myl12b, Myl2, Myl3, Myl4, Myl6, Myl6b,
Myl9, Mylip, Mylk, Mylk2, Mylk3, Mylpf, Mymk, Mymx, Mynn, Myo10, Myo15a, Myo15b, Myo18a, Myo18b, Myo19, Myo1b, Myo1c, Myo1d, Myo1e, Myo1f, Myo1g, Myo1h, Myo3a, Myo3b, Myo5a,
Myo5b, Myo5c, Myo6, Myo7a, Myo9a, Myo9b, Myocd, Myod1, Myof, Myom1, Myom2, Myom3, Myorg, Myot, Myoz1, Mypn, Mypop, Myrf, Myrfl, Myrip, Mysm1, Myt1, Myt1l, Myzap, Mzb1,
Mzf1, Mzt1, Mzt2, N4bp1, N4bp2, N4bp2l1, N4bp2l2, N4bp3, Naa10, Naa12, Naa15, Naa16, Naa20, Naa25, Naa30, Naa35, Naa38, Naa40, Naa50, Naa60, Naa80, Naaa, Naalad2, Naaladl1, Nab1,
Nab2, Nabp1, Nabp2, Naca, Nacad, Nacc1, Nacc2, Nadk, Nadk2, Nadsyn1, Nae1, Naf1, Naga, Nagk, Naglu, Nagpa, Nags, Naif1, Naip2, Naip5, Naip6, Nalf1, Nalf2, Nampt, Nanos1,
Nanos2, Nanos3, Nanp, Nans, Nap1l1, Nap1l2, Nap1l3, Nap1l4, Nap1l5, Napa, Napb, Napepld, Napg, Naprt, Napsa, Narf, Nars1, Nars2, Nasp, Nat10, Nat14, Nat2, Nat3, Nat8, Nat8f1,
Nat8f3, Nat8f4, Nat8f5, Nat8l, Nat9, Natd1, Nav1, Nav2, Nav3, Naxd, Naxe, Nbas, Nbdy, Nbea, Nbeal1, Nbeal2, Nbl1, Nbn, Nbr1, Ncald, Ncam1, Ncam2, Ncan, Ncapd2, Ncapg,
Ncapg2, Ncaph, Ncaph2, Ncbp1, Ncbp2, Ncbp2as2, Ncbp3, Nccrp1, Ncdn, Nceh1, Ncf1, Ncf2, Ncf4, Nck1, Nck2, Nckap1, Nckap1l, Nckap5, Nckap5l, Nckipsd, Ncln, Ncmap, Ncoa1, Ncoa2, Ncoa4,
Ncoa5, Ncoa6, Ncoa7, Ncor2, Ncr1, Ncs1, Ncstn, Ndc1, Ndc80, Nde1, Ndel1, Ndfip1, Ndfip2, Ndn, Ndnf, Ndor1, Ndp, Ndrg1, Ndrg2, Ndrg3, Ndrg4, Ndst1, Ndst2, Ndst3, Ndufa1,
Ndufa10, Ndufa11, Ndufa12, Ndufa13, Ndufa2, Ndufa3, Ndufa5, Ndufa6, Ndufa7, Ndufa8, Ndufa9, Ndufab1, Ndufaf1, Ndufaf2, Ndufaf3, Ndufaf4, Ndufaf5, Ndufaf6, Ndufaf7, Ndufaf8, Ndufb10, Ndufb11, Ndufb11b, Ndufb2, Ndufb3,
Ndufb4, Ndufb5, Ndufb6, Ndufb7, Ndufb8, Ndufb9, Ndufc1, Ndufc2, Ndufs1, Ndufs2, Ndufs3, Ndufs4, Ndufs5, Ndufs6, Ndufs7, Ndufs8, Ndufv1, Ndufv2, Ndufv3, Neb, Nebl, Necab1, Necab2, Necab3, Necap1,
Necap2, Nectin1, Nectin2, Nectin3, Nectin4, Nedd1, Nedd4, Nedd4l, Nedd8, Nedd9, Nefh, Nefl, Nefm, Negr1, Neil1, Neil2, Neil3, Nek1, Nek11, Nek2, Nek3, Nek4, Nek5, Nek6, Nek7,
Nek8, Nek9, Nelfa, Nelfb, Nelfcd, Nelfe, Nell1, Nell2, Nemf, Nemp1, Nemp2, Nepn, Nes, Net1, Neto1, Neu1, Neu2, Neu3, Neu4, Neurl1a, Neurl1b, Neurl2, Neurl3, Neurl4, Neurod1,
Neurod2, Neurod4, Neurog1, Neurog3, Nexmif, Nexn, Nf1, Nf2, Nfam1, Nfasc, Nfat5, Nfatc2, Nfatc2ip, Nfatc3, Nfatc4, Nfe2l1, Nfe2l2, Nfe2l3, Nfia, Nfib, Nfic, Nfil3, Nfix, Nfkb1, Nfkb2,
Nfkbia, Nfkbib, Nfkbid, Nfkbie, Nfkbil1, Nfkbiz, Nfrkb, Nfs1, Nfu1, Nfx1, Nfxl1, Nfya, Nfyb, Nfyc, Ngb, Ngdn, Ngef, Ngf, Ngly1, Ngrn, Nhej1, Nherf1, Nherf2, Nhlh2, Nhlrc1,
Nhlrc2, Nhlrc3, Nhp2, Nhs, Nhsl1, Nhsl2, Niban1, Niban2, Niban3, Nicn1, Nicol1, Nid1, Nid2, Nif3l1, Nifk, Nim1k, Nin, Ninj1, Ninj2, Ninl, Nip7, Nipa1, Nipa2, Nipal1, Nipal2,
Nipal3, Nipal4, Nipbl, Nipsnap1, Nipsnap2, Nipsnap3a, Nipsnap3b, Nisch, Nit1, Nit2, Nkain1, Nkain3, Nkain4, Nkap, Nkapd1, Nkapl, Nkd1, Nkd2, Nkg7, Nkiras1, Nkiras2, Nkpd1, Nkrf, Nktr, Nkx1-1,
Nkx1-2, Nkx2-1, Nkx2-2, Nkx2-3, Nkx2-4, Nkx2-5, Nkx2-6, Nkx2-9, Nkx3-1, Nkx6-1, Nkx6-2, Nkx6-3, Nle1, Nlgn1, Nlgn2, Nlgn3, Nlk, Nln, Nlrc3, Nlrc4, Nlrc5, Nlrp10, Nlrp1a, Nlrp1b, Nlrp2,
Nlrp3, Nlrp5, Nlrp6, Nlrx1, Nmb, Nmbr, Nmd3, Nme1, Nme2, Nme3, Nme4, Nme5, Nme6, Nme7, Nme9, Nmi, Nmnat1, Nmnat2, Nmnat3, Nmral1, Nmrk1, Nmrk2, Nms, Nmt1, Nmt2,
Nmu, Nnat, Nnt, Noa1, Noazfp, Nob1, Nobox, Noc2l, Noc3l, Noc4l, Noct, Nod1, Nod2, Nog, Nol10, Nol11, Nol12, Nol3, Nol4, Nol4l, Nol6, Nol7, Nol8, Nol9, Nolc1,
Nom1, Nomo1, Nono, Nop10, Nop14, Nop16, Nop2, Nop53, Nop56, Nop58, Nop9, Nopchap1, Nos1, Nos1ap, Nos2, Nos3, Nosip, Nostrin, Notch1, Notch3, Notch4, Notum, Nova1, Nova2, Nox1,
Nox4, Noxa1, Noxo1, Noxred1, Npas1, Npas2, Npas4, Npat, Npb, Npc1, Npc1l1, Npc2, Npcd, Npdc1, Npepl1, Npepps, Npff, Npffr1, Npffr2, Nphp1, Nphp3, Nphp4, Nphs1, Nphs2, Npl,
Nploc4, Npm1, Npm3, Npnt, Nppa, Nppb, Nppc, Npr1, Npr2, Npr3, Nprl2, Nprl3, Npsr1, Nptn, Nptx1, Nptx2, Nptxr, Npvf, Npy, Npy1r, Npy2r, Npy4r, Npy5r, Npy6r, Nqo1,
Nqo2, Nr0b2, Nr1d1, Nr1d2, Nr1h2, Nr1h3, Nr1h4, Nr1h5, Nr2c1, Nr2c2, Nr2c2ap, Nr2e1, Nr2f1, Nr2f2, Nr2f6, Nr3c2, Nr4a1, Nr4a2, Nr4a3, Nr5a1, Nr5a2, Nr6a1, Nradd, Nrap, Nrarp,
Nras, Nrbf2, Nrbp1, Nrbp2, Nrcam, Nrdc, Nrde2, Nrep, Nrf1, Nrg1, Nrg2, Nrg3, Nrg4, Nrgn, Nrip1, Nrip2, Nrip3, Nrk, Nrm, Nrn1, Nrn1l, Nrp1, Nrp2, Nrros, Nrsn1,
Nrsn2, Nrtn, Nrxn1, Nrxn2, Nrxn3, Nsa2, Nscme3l, Nsd1, Nsd2, Nsd3, Nsdhl, Nsf, Nsfl1c, Nsg1, Nsg2, Nsl1, Nsmaf, Nsmce1, Nsmce2, Nsmce3, Nsmce4a, Nsmf, Nsrp1, Nsun2, Nsun3,
Nsun4, Nsun5, Nsun6, Nsun7, Nt5c, Nt5c1a, Nt5c2, Nt5c3, Nt5c3b, Nt5dc1, Nt5dc2, Nt5dc3, Nt5e, Nt5el, Nt5m, Ntan1, Ntaq1, Ntf3, Ntf5, Nthl1, Ntm, Ntmt1, Ntmt2, Ntn1, Ntn3,
Ntn4, Ntn5, Ntng1, Ntng2, Ntpcr, Ntrk1, Ntrk2, Ntrk3, Ntsr1, Nuak1, Nuak2, Nub1, Nubp1, Nubp2, Nubpl, Nucb1, Nucb2, Nucks1, Nucleolin, Nudc, Nudcd1, Nudcd2, Nudcd3, Nudt1, Nudt10,
Nudt11, Nudt12, Nudt13, Nudt14, Nudt15, Nudt16, Nudt16l1, Nudt17, Nudt18, Nudt19, Nudt2, Nudt21, Nudt22, Nudt3, Nudt4, Nudt5, Nudt6, Nudt7, Nudt8, Nudt9, Nuf2, Nufip1, Nufip2, Nuggc, Numa1,
Numb, Numbl, Nup107, Nup133, Nup153, Nup155, Nup160, Nup188, Nup205, Nup210, Nup210l, Nup214, Nup35, Nup37, Nup42, Nup43, Nup50, Nup50l, Nup54, Nup58, Nup62cl, Nup85, Nup88, Nup93, Nupr1,
Nupr2, Nus1, Nusap1, Nutf2, Nutm1, Nvl, Nwd1, Nwd2, Nxf1, Nxf2, Nxn, Nxnl1, Nxnl2, Nxpe2, Nxpe3, Nxpe5, Nxph1, Nxph2, Nxph3, Nxph4, Nxt1, Nxt2, Nyap1, Nynrin, Oacyl,
Oaf, Oard1, Oas1a, Oas1b, Oas1c, Oas1f, Oas2, Oas3, Oasl1, Oasl2, Oat, Oaz1, Oaz2, Oaz3, Obi1, Obox6, Obox8, Obscn, Obsl1, Oc90, Ocel1, Ociad1, Ociad2, Ocln, Ocm,
Ocrl, Ocstamp, Odad1, Odad2, Odad3, Odad4, Odaph, Odc1, Odf1, Odf2, Odf2l, Odr4, Ofcc1, Ofd1, Oga, Ogdh, Ogdhl, Ogfod1, Ogfod2, Ogfod3, Ogfr, Ogfrl1, Ogg1, Ogn, Ogt,
Oip5, Oit3, Ola1, Olfm1, Olfm2, Olfm3, Olfm4, Olfm5, Olfml2a, Olfml2b, Olfml3, Olfr403, Olfr64, Olig1, Olig2, Olig3, Olr1, Oma1, Omd, Omg, Omp, Onecut1, Onecut2, Onecut3, Ooep,
Oog4, Oosp1, Opa1, Opa3, Opalin, Opcml, Ophn1, Oplah, Opn1sw, Opn3, Oprd1, Oprl1, Oprm1, Optc, Optn, Or10aa1, Or10aa3, Or10ab5, Or10ag54, Or10ak12, Or10ak16, Or10al7, Or10am5, Or10d4c, Or10d5j,
Or10g1b, Or10h5, Or10j27, Or10j7, Or10k2, Or10p22, Or10s1, Or10x4, Or10z1, Or11g27, Or11m3, Or12d12, Or12d17, Or12e9, Or12j3, Or12k5, Or12k7, Or12k8, Or13a18, Or13a19, Or13a21, Or13a22, Or13a27, Or13a28, Or13c7,
Or13c7b, Or13c7d, Or13j1, Or14c41, Or14c45, Or14c46, Or14j9, Or1ab2, Or1ad8, Or1e19, Or1e21, Or1j10, Or1l4, Or1m1, Or1n2, Or1o11, Or1o3, Or2a12, Or2a51, Or2a52, Or2a54, Or2ag1b, Or2ag20, Or2ah1, Or2ak6,
Or2at4, Or2b7, Or2h2c, Or2n1b, Or2n1e, Or2t29, Or2t35, Or2t43, Or2t45, Or2t47, Or2t48, Or2t6, Or2v2, Or2w1, Or2w25, Or2y3, Or2y6, Or2z8, Or2z9, Or3a1b, Or4a69, Or4a74, Or4b12, Or4b1b, Or4c10,
Or4c100, Or4c10b, Or4c110, Or4c112, Or4c114, Or4c116, Or4c117, Or4c11c, Or4c122, Or4c15b, Or4c3, Or4d2, Or4d2b, Or4d5, Or4e1, Or4e5, Or4f14, Or4f47, Or4f60, Or4g7, Or4k1, Or4k42, Or4k51, Or4k52, Or4s2b,
Or4x11, Or51a10, Or51a24, Or51a42, Or51a43, Or51a7, Or51aa2, Or51aa5, Or51af1, Or51ah3, Or51b4, Or51f1, Or51f1e, Or51f23, Or51i1, Or51i2, Or51r1, Or51s1, Or51v14, Or52ab2, Or52ab4, Or52ac1, Or52b2, Or52b3, Or52b4,
Or52e15, Or52e3, Or52h9, Or52n2, Or52n2b, Or52n4, Or52w1, Or52z13, Or52z15, Or55b4, Or56b34, Or5ac15, Or5ac20, Or5ac21, Or5ac25, Or5ak20, Or5ak25, Or5ap2, Or5aq1, Or5aq7, Or5b120, Or5b21, Or5d3, Or5d47, Or5g23,
Or5g25, Or5h19, Or5k16, Or5k8, Or5l13, Or5m11, Or5m13, Or5m5, Or5p52, Or5p55, Or5p64, Or5p66, Or5p70, Or5p81, Or5t17, Or5t9, Or5v1, Or5w12, Or5w16, Or6b13, Or6b2, Or6b3, Or6b9, Or6c1, Or6c201,
Or6c207, Or6c213, Or6c214, Or6c2b, Or6c3, Or6c38, Or6c5, Or6c65, Or6c69, Or6c69b, Or6c75, Or6c8b, Or6d12, Or6d14, Or6e1, Or6f2, Or6k2, Or6y1, Or7d10, Or7e174, Or7g16, Or7g35, Or8b36, Or8b4, Or8b56,
Or8d2b, Or8g21, Or8g23, Or8g26, Or8g28, Or8g54, Or8j3, Or8k18, Or8k25, Or8k32, Or8k3b, Or8s8, Or8u8, Or9g4, Or9g8, Or9i14, Or9k7, Or9m1b, Or9s14, Orai1, Orai2, Orai3, Orc1, Orc2, Orc3,
Orc4, Orc5, Orc6, Orm1, Orm3, Ormdl1, Ormdl2, Ormdl3, Os9, Osbp, Osbp2, Osbpl10, Osbpl11, Osbpl1a, Osbpl2, Osbpl3, Osbpl5, Osbpl6, Osbpl7, Osbpl8, Osbpl9, Oscar, Oscp1, Oser1, Osgep,
Osgepl1, Osgin1, Osgin2, Osm, Osmr, Osr1, Osr2, Ost4, Ostc, Ostf1, Ostm1, Otc, Otoa, Otof, Otogl, Otop1, Otop2, Otop3, Otor, Otos, Otp, Otub1, Otub2, Otud1, Otud3,
Otud4, Otud5, Otud6b, Otud7a, Otud7b, Otulin, Otulinl, Otx1, Ovca2, Ovgp1, Ovol1, Ovol2, Oxa1l, Oxct1, Oxct2a, Oxct2b, Oxld1, Oxnad1, Oxr1, Oxsm, Oxsr1, Oxt, Oxtr, P2rx1, P2rx2,
P2rx3, P2rx4, P2rx5, P2rx6, P2rx7, P2ry1, P2ry10, P2ry10b, P2ry12, P2ry13, P2ry14, P2ry2, P2ry6, P3h1, P3h2, P3h3, P3h4, P3r3urf, P4ha1, P4ha2, P4ha3, P4hb, P4htm, Pa2g4, Pabir1,
Pabir2, Pabpc1, Pabpc1l, Pabpc2, Pabpc4, Pabpc4l, Pabpc5, Pabpn1, Pabpn1l, Pacc1, Pacrg, Pacrgl, Pacs1, Pacs2, Pacsin1, Pacsin2, Pacsin3, Padi1, Padi2, Padi3, Padi4, Padi6, Paf1, Pafah1b1, Pafah1b2
